Organism: Homo sapiens
Source: DSigDB
Evidence: approved drug, PubChem bioassay activity

Targets (6):
- NR3C1 (nuclear receptor subfamily 3 group C member 1): Potency 0.0006 uM; Ratio Potency (uM) 0.000648625 uM; IC50 0.00146 uM
- AR (androgen receptor): Potency 0.0019 uM; Ratio Potency (uM) 5.05429 uM; Potency 7.5624 uM; Ratio Potency (uM) 8.48517 uM
- NPSR1 (neuropeptide S receptor 1): Potency 1.9953 uM; Potency 11.2202 uM
- CFTR (CF transmembrane conductance regulator)
- AHR (aryl hydrocarbon receptor): AhR Potency (uM) 2.98493 uM
- WEE1 (WEE1 G2 checkpoint kinase)

Compound: CLOBETASOL PROPIONATE
